# pmrAB iModulon

Organism: Salmonella enterica Typhimurium LT2
Source: iModulonDB, dataset core
Method: independent component analysis of an RNA expression compendium
Expression variance explained: 0.51%

Member genes:
- ybjG (STM0865): putative permease [Lipid transport and metabolism]
- STM1253: putative inner membrane protein [Energy production and conversion]
- STM1269: putative chorismate mutase [Cell wall/membrane/envelope biogenesis]
- udg (STM2080): UDP-glucose/GDP-mannose dehydrogenase [Cell wall/membrane/envelope biogenesis]
- ais (STM2296): aluminum inducible protein [Cell wall/membrane/envelope biogenesis]
- yfbE (STM2297): putative DegT/DnrJ/EryC1/StrS family [Lipid transport and metabolism]
- pmrF (STM2298): putative glycosyl transferase [Lipid transport and metabolism]
- yfbG (STM2299): putative transformylase [Lipid transport and metabolism]
- STM2300: putative cytoplasmic protein [Carbohydrate transport and metabolism]
- pqaB (STM2301): putative melittin resistance protein [Lipid transport and metabolism]
- yibD (STM3707): putative glycosyltransferase [Function unknown]
- basS (STM4291): sensory kinase in two-component regulatory system with BasR [Signal transduction mechanisms]
- basR (STM4292): response regulator in two-component regulatory system with BasS [Transcription]
- yjdB (STM4293): putative integral membrane protein [Function unknown]

Category: Uncharacterized
